# cumene hydroperoxide

Organism: Homo sapiens
Source: Harmonizome dataset CTD Gene-Chemical Interactions
Set type: chemical
Association: gene-chemical associations by manual literature curation
Measurement: association by literature curation

A peroxol that is cumene in which the alpha-hydrogen is replaced by a hydroperoxy group. (Chemical Entities of Biological Interest Ontology, CHEBI_78673)

Genes (38):
- CAT (catalase)
- CYP2B6 (cytochrome P450 family 2 subfamily B member 6)
- CYP2C19 (cytochrome P450 family 2 subfamily C member 19)
- CYP2C8 (cytochrome P450 family 2 subfamily C member 8)
- CYP2C9 (cytochrome P450 family 2 subfamily C member 9)
- CYP2S1 (cytochrome P450 family 2 subfamily S member 1)
- EEF2 (eukaryotic translation elongation factor 2)
- FGFR2 (fibroblast growth factor receptor 2)
- G6PD (glucose-6-phosphate dehydrogenase)
- GAPDH (glyceraldehyde-3-phosphate dehydrogenase)
- GPX1 (glutathione peroxidase 1)
- GPX2 (glutathione peroxidase 2)
- GSR (glutathione-disulfide reductase)
- GSTA1 (glutathione S-transferase alpha 1)
- GSTA2 (glutathione S-transferase alpha 2)
- GSTA3 (glutathione S-transferase alpha 3)
- GSTM3 (glutathione S-transferase mu 3)
- GSTP1 (glutathione S-transferase pi 1)
- GSTT1 (glutathione S-transferase theta 1)
- GSTT2 (glutathione S-transferase theta 2 (gene/pseudogene))
- GSTZ1 (glutathione S-transferase zeta 1)
- GUSB (glucuronidase beta)
- HSPB1 (heat shock protein family B (small) member 1)
- IDH1 (isocitrate dehydrogenase (NADP(+)) 1)
- IL1B (interleukin 1 beta)
- KEAP1 (kelch like ECH associated protein 1)
- MB (myoglobin)
- MPO (myeloperoxidase)
- NFE2L2 (NFE2 like bZIP transcription factor 2)
- NOS2 (nitric oxide synthase 2)
- ODC1 (ornithine decarboxylase 1)
- PPIA (peptidylprolyl isomerase A)
- PRDX1 (peroxiredoxin 1)
- PRDX2 (peroxiredoxin 2)
- PRDX6 (peroxiredoxin 6)
- PTGS2 (prostaglandin-endoperoxide synthase 2)
- SORD (sorbitol dehydrogenase)
- TNF (tumor necrosis factor)

Link: http://ctdbase.org/detail.go?type=chem&acc=C007164
